Phenotype: ethmoid cartilage
Organism: Danio rerio
Source: ZFIN single-gene phenotypes, by affected structure or process
Aspect: zebrafish anatomy
Bilaterally paired neurocranium cartilage which is initially plate-like and formed from the anterior fusion between the bilaterally paired trabecula cranii. It grows dorsally between the laminae orbitonasales to attain a complex shape.
Identifier: ZFA:0001405
Synonyms: ethmoid plate
Parent terms: is a chondrocranium cartilage; part of olfactory region; part of neurocranium; part of early palate

Genes whose perturbation gives this phenotype (137):
- adamts2a (ADAM metallopeptidase with thrombospondin type 1 motif, 2a): (decreased width) TU + CRISPR1-adamts2a + CRISPR2-adamts2a + CRISPR3-adamts2a + CRISPR4-adamts2a ZDB-PUB-220924-22; (decreased length) TU + CRISPR1-adamts2a + CRISPR2-adamts2a + CRISPR3-adamts2a + CRISPR4-adamts2a ZDB-PUB-220924-22
- adarb1a (adenosine deaminase RNA specific B1a): (absent) WT + MO2-adarb1a ZDB-PUB-140514-8; (absent) WT + MO1-adarb1a ZDB-PUB-140514-8; (absent) WT + MO1-adarb1a + MO4-tp53 ZDB-PUB-140514-8
- ahr2 (aryl hydrocarbon receptor 2): (increased length) ahr2<hu3335/hu3335> ZDB-PUB-120117-13
- alx1 (ALX homeobox 1): (morphology) alx1<uw2016/uw2016> (NHGRI-1) ZDB-PUB-201002-21; (decreased size) alx1<uw2016/uw2016> (NHGRI-1) ZDB-PUB-201002-21; (decreased size) WT + MO1-alx1 ZDB-PUB-121019-16
- alx3 (ALX homeobox 3): (increased length) alx3<dco3003/dco3003> ZDB-PUB-210321-4; (cell morphology) alx3<dco3003/+> (AB) ZDB-PUB-231209-3; (cartilaginous projection mislocalised) alx3<dco3003/dco3003> (AB) ZDB-PUB-231209-3; 5 more
- arl6ip1 (ARL6 interacting reticulophagy regulator 1): (absent) AB + MO1-arl6ip1 + MO4-tp53 ZDB-PUB-120326-14; (absent) AB + MO1-arl6ip1 ZDB-PUB-120326-14
- atg7 (ATG7 autophagy related 7 homolog (S. cerevisiae)): (decreased length) atg7<sa14768/sa14768> (AB) ZDB-PUB-240322-2
- bap1 (BRCA1 associated deubiquitinase 1): (shape) AB + MO1-bap1 ZDB-PUB-170430-8
- bil: (decreased size) bil<m429/m429> (AB) ZDB-PUB-970210-31
- capzb (capping actin protein of muscle Z-line subunit beta): (decreased length) capzb<hi1858bTg/hi1858bTg> ZDB-PUB-160114-5; (decreased width) capzb<hi1858bTg/hi1858bTg> ZDB-PUB-160114-5; (cleft) capzb<hi1858bTg/hi1858bTg> ZDB-PUB-160114-5; 3 more
- ccn2a (cellular communication network factor 2a): (morphology) AB + MO4-ccn2a ZDB-PUB-241018-11
- chsy1 (chondroitin sulfate synthase 1): (deformed) WT + MO1-chsy1 + MO3-chsy1 ZDB-PUB-101209-19; (malformed) WT + MO2-chsy1 + MO4-tp53 ZDB-PUB-101209-20; (malformed) WT + MO1-chsy1 ZDB-PUB-101209-20
- cnbpa (CCHC-type zinc finger, nucleic acid binding protein a): (aplastic) WT + MO1-cnbpa ZDB-PUB-070513-1; (morphology) WT + MO2-cnbpa ZDB-PUB-111027-14
- col11a2 (collagen, type XI, alpha 2): (decreased size) WT + MO1-col11a2 ZDB-PUB-090731-13
- colec11 (collectin subfamily member 11): (decreased length) WT + MO1-colec11 + MO2-colec11 ZDB-PUB-110131-7
- cops6 (COP9 signalosome subunit 6): (absent) AB + MO1-cops6 ZDB-PUB-170430-8
- cpsf4 (cleavage and polyadenylation specific factor 4): (decreased size) cpsf4<hi1Tg/hi1Tg> ZDB-PUB-961219-19
- crispld2 (cysteine rich secretory protein LCCL domain containing 2): (split) WT + MO2-crispld2 ZDB-PUB-120815-13; (absent) WT + MO3-crispld2 ZDB-PUB-120815-13; (split) WT + MO1-crispld2 ZDB-PUB-120815-13
- cyld (CYLD lysine 63 deubiquitinase): (shape) AB + MO1-cyld ZDB-PUB-170430-8
- cyld2 (cylindromatosis (turban tumor syndrome) 2): (shape) AB + MO1-cyld2 ZDB-PUB-170430-8
- cyp26b1 (cytochrome P450 family 26 subfamily B member 1): (arrow-shaped) cyp26b1<ti230g/ti230g> ZDB-PUB-970210-30; (hypoplastic) cyp26b1<ti230g/ti230g> ZDB-PUB-970210-30; (malformed) cyp26b1<ti230g/ti230g> ZDB-PUB-081022-35; 7 more
- disc1 (DISC1 scaffold protein): (decreased size) WT + MO1-disc1 ZDB-PUB-081114-9
- disp1 (dispatched RND transporter family member 1): (aplastic) disp1<ty60/ty60> ZDB-PUB-970210-11; (hypoplastic) disp1<th6/th6> ZDB-PUB-970210-11; (aplastic) disp1<tu214/tu214> ZDB-PUB-970210-11; 2 more
- dlx1a (distal-less homeobox 1a): (decreased size) WT + MO1-dlx1a ZDB-PUB-071227-20
- dlx2a (distal-less homeobox 2a): (decreased size) WT + MO2-dlx2a ZDB-PUB-071227-20
- dmrt2b (doublesex and mab-3 related transcription factor 2b): (morphology) TU + MO3-dmrt2b ZDB-PUB-181021-1; (morphology) dmrt2b<ioz21/ioz21> (TU) ZDB-PUB-181021-1; (decreased size) dmrt2b<ioz21/ioz21> (TU) ZDB-PUB-181021-1
- dul: (decreased size) dul<tu45/tu45> ZDB-PUB-970210-29
- dvl2 (dishevelled segment polarity protein 2): (absent) dvl2<sdu15/sdu15> ZDB-PUB-180807-5
- dzip1 (DAZ interacting zinc finger protein 1): (hypoplastic) dzip1<ts294e/ts294e> ZDB-PUB-970210-11; (hypoplastic) dzip1<tm79a/tm79a> ZDB-PUB-970210-11
- eftud2 (elongation factor Tu GTP binding domain containing 2): (malformed) WT + TALEN2-eftud2 + TALEN3-eftud2 + TALEN4-eftud2 ZDB-PUB-191207-1
- eif3f (eukaryotic translation initiation factor 3, subunit F): (shape) AB + MO1-eif3f ZDB-PUB-170430-8
- elf3 (E74 like ETS transcription factor 3): (decreased size) AB + MO2-elf3 ZDB-PUB-221118-3; (decreased size) AB + MO1-elf3 ZDB-PUB-221118-3
- enpp1 (ectonucleotide pyrophosphatase/phosphodiesterase 1): (calcified) enpp1<hu4581/hu4581> ZDB-PUB-140608-4
- esr1 (estrogen receptor 1): (deformed) esr1<ulg078/ulg078> (AB) ZDB-PUB-240820-6
- faf1 (Fas associated factor 1): (decreased length) WT + MO1-faf1 ZDB-PUB-110214-3; (decreased length) WT + MO2-faf1 ZDB-PUB-110214-3
- fgf10a (fibroblast growth factor 10a): (decreased length) AB + MO3-fgf10a ZDB-PUB-111027-51
- fgf20b (fibroblast growth factor 20b): (decreased size) WT + MO1-fgf20b ZDB-PUB-110609-14; (decreased size) WT + MO2-fgf20b ZDB-PUB-110609-14
- fgf8a (fibroblast growth factor 8a): (decreased length) fgf8a<ti282a/ti282a> ZDB-PUB-190902-20; (decreased length) fgf8a<ti282a/+> ZDB-PUB-190902-20
- fgfr2 (fibroblast growth factor receptor 2): (decreased length) fgfr2<sa10729/sa10729> ZDB-PUB-221130-2
- fosab (Fos proto-oncogene, AP-1 transcription factor subunit b): (decreased size) WT + CRISPR1-fosab + CRISPR2-fosab ZDB-PUB-230904-62; (decreased size) WT + MO2-fosab ZDB-PUB-230904-62
- foxd3 (forkhead box D3): (aplastic) foxd3<m188/m188> (AB) ZDB-PUB-970210-31; (curved ventral) foxd3<ct110aRGt/ct110aRGt> ZDB-PUB-121220-10
- foxe1 (forkhead box E1): (increased distribution) foxe1<rdb2/rdb2> (AB) ZDB-PUB-230331-44
- frzb (frizzled related protein): (decreased size) zf393Tg + MO3-frzb ZDB-PUB-130710-93; (aplastic) WT + MO3-frzb ZDB-PUB-130710-93; (decreased size) WT + MO3-frzb ZDB-PUB-130710-93
- fzd6 (frizzled class receptor 6): (decreased size) WT + MO3-fzd6 ZDB-PUB-151006-8; (decreased size) WT + MO2-fzd6 ZDB-PUB-151006-8
- fzd7a (frizzled class receptor 7a): (decreased size) WT + MO2-fzd7a ZDB-PUB-130710-93; (aplastic) WT + MO2-fzd7a ZDB-PUB-130710-93; (decreased size) zf393Tg + MO2-fzd7a ZDB-PUB-130710-93
- gad1b (glutamate decarboxylase 1b): (bilateral symmetry) WIK + MO1-gad1b ZDB-PUB-180913-8
- gdf11 (growth differentiation factor 11): (anterior region protruding) gdf11<b1396/b1396> ZDB-PUB-210612-1
- gli1 (GLI family zinc finger 1): (hypoplastic) gli1<tm276b/tm276b> ZDB-PUB-970210-11; (hypoplastic) gli1<ts269/ts269> ZDB-PUB-970210-11; (hypoplastic) gli1<te370a/te370a> ZDB-PUB-970210-11; 1 more
- gli2a (GLI family zinc finger 2a): (aplastic) gli2a<ty119/ty119> ZDB-PUB-970210-11; (aplastic) gli2a<ty17a/ty17a> ZDB-PUB-970210-11
- gpatch3 (G-patch domain containing 3): (decreased size) TU + MO1-gpatch3 ZDB-PUB-170412-5
- gpc4 (glypican 4): (decreased length) gpc4<m818/m818> ZDB-PUB-090929-7
- gria2a (glutamate ionotropic receptor AMPA type subunit 2a): (absent) WT + MO1-gria2a + MO4-tp53 ZDB-PUB-140514-8; (absent) WT + MO1-gria2a ZDB-PUB-140514-8
- hdac4 (histone deacetylase 4): (perforate) AB + MO1-hdac4 + MO2-hdac4 ZDB-PUB-120611-1; (morphology) AB + MO1-hdac4 + MO2-hdac4 ZDB-PUB-120611-1; (notched) AB + MO1-hdac4 + MO2-hdac4 ZDB-PUB-120611-1; 4 more
- hmgcrb (3-hydroxy-3-methylglutaryl-CoA reductase b): (decreased amount) hmgcrb<s617/+> ZDB-PUB-160805-4; (decreased distribution) hmgcrb<s617/+> ZDB-PUB-160805-4; (decreased amount) hmgcrb<s617/s617> ZDB-PUB-160805-4; 7 more
- ids (iduronate 2-sulfatase): (shortened) AB + MO1-ids ZDB-PUB-201025-1
- itpr1b (inositol 1,4,5-trisphosphate receptor, type 1b): (bone mineralization decreased process quality) WT + MO4-itpr1b ZDB-PUB-210323-7; (bone mineralization decreased process quality) WT + MO3-itpr1b ZDB-PUB-210323-7
- josd1 (Josephin domain containing 1): (absent) AB + MO1-josd1 ZDB-PUB-170430-8
- kat2a (lysine acetyltransferase 2A): (decreased size) kat2a<co1007/co1007> (AB) ZDB-PUB-181115-3; (decreased amount) kat2a<co1007/co1007> (AB) ZDB-PUB-181115-3
- kat2b (lysine acetyltransferase 2B): (decreased size) kat2b<co1008/co1008> (AB) ZDB-PUB-181115-3; (decreased amount) kat2b<co1008/co1008> (AB) ZDB-PUB-181115-3
- kdm6a (lysine demethylase 6A): (shortened) WT + MO1-kdm6a ZDB-PUB-130207-17
- kmt2d (lysine methyltransferase 2D): (dysplastic) AB + CRISPR14-kmt2d + CRISPR15-kmt2d + CRISPR16-kmt2d ZDB-PUB-240124-10; (truncated) AB/TL + MO2-kmt2d + MO3-kmt2d ZDB-PUB-150515-6; (decreased length) kmt2d<zy59/zy59> (AB) ZDB-PUB-190904-3; 1 more
- leo1 (LEO1 component of Paf1/RNA polymerase II complex): (aplastic) leo1<la1186/la1186> ZDB-PUB-100302-4
- loxl3b (lysyl oxidase like 3b): (decreased size) WT + MO1-loxl3b ZDB-PUB-110124-1
- lrp13b (low-density lipoprotein receptor related-protein 13 b): (decreased size) lrp13b<au113/au113> ZDB-PUB-191120-10; (decreased size) lrp13b<au29/au29> (AB) ZDB-PUB-191120-10
- lyo: (mislocalised) lyo<tft69/tft69> (AB) ZDB-PUB-110119-23; (split) lyo<tft69/tft69> (AB) ZDB-PUB-110119-23
- macc1 (MET transcriptional regulator MACC1): (absent) WT + MO2-macc1 ZDB-PUB-130416-20; (absent) WT + MO1-macc1 ZDB-PUB-130416-20
- mecom (MDS1 and EVI1 complex locus): (decreased size) WT + MO2-mecom ZDB-PUB-121120-12
- med14 (mediator complex subunit 14): (absent) med14<s231/s231> ZDB-PUB-151111-3
- mir140 (microRNA 140): (increased length) ba2Tg/+ + MO1-mir140 ZDB-PUB-080227-18
- mir27a (microRNA 27a): (malformed) AB + MO2-mir27a ZDB-PUB-170621-12; (decreased distribution) AB + MO2-mir27a ZDB-PUB-170621-12; (decreased amount) AB + MO2-mir27a ZDB-PUB-170621-12
- mynn (myoneurin): (absent) mynn<ioz054Gt/ioz054Gt>; y1Tg ZDB-PUB-220622-19
- nansa (N-acetylneuraminic acid synthase a): (shortened) WT + MO1-nansa ZDB-PUB-160524-3; (morphology) WT + MO1-nansa ZDB-PUB-160524-3
- ndnf (neuron-derived neurotrophic factor): (absent) WT + MO1-ndnf ZDB-PUB-130416-20; (absent) WT + MO2-ndnf ZDB-PUB-130416-20
- noc: (aplastic) noc<m579/m579> (AB) ZDB-PUB-970210-31
- nolc1 (nucleolar and coiled-body phosphoprotein 1): (malformed) WT + MO1-nolc1 + MO2-nolc1 ZDB-PUB-120202-16; (decreased size) WT + MO1-nolc1 + MO2-nolc1 ZDB-PUB-120202-16
- nomo (nodal modulator): (decreased size) nomo<zf3106/zf3106> ZDB-PUB-181213-5
- nr3c1 (nuclear receptor subfamily 3, group C, member 1 (glucocorticoid receptor)): (retracted) WT + MO2-nr3c1 ZDB-PUB-110317-12; (curled) WT + MO2-nr3c1 ZDB-PUB-110317-12; (retracted) WT + MO4-nr3c1 ZDB-PUB-110317-12; 1 more
- nsd2 (nuclear receptor binding SET domain protein 2): (deformed) WT + MO1-nsd2 ZDB-PUB-101018-30
- nucleolin (nucleolin multifunctional protein): (chondrocyte development delayed) ncl<hi2078Tg/hi2078Tg> (AB/TU) ZDB-PUB-220629-7; (chondrocyte decreased amount) ncl<hi2078Tg/hi2078Tg> (AB/TU) ZDB-PUB-220629-7
- ocrl (OCRL inositol polyphosphate-5-phosphatase): (absent) AB/TL + MO3-ocrl ZDB-PUB-120111-34
- ostn (osteocrin): (decreased length) ostn<ncv105/ncv105> ZDB-PUB-161221-8
- pappa2 (pappalysin 2): (decreased size) WT + MO2-pappa2 + MO4-tp53 ZDB-PUB-140923-23; (decreased size) WT + MO3-pappa2 + MO4-tp53 ZDB-PUB-140923-23; (decreased size) WT + MO1-pappa2 + MO4-tp53 ZDB-PUB-140923-23
- pax9 (paired box 9): (chondrocyte disorganized) AB + MO1-pax9 ZDB-PUB-111027-51
- pcdh19 (protocadherin 19): (decreased size) WT + MO2-pcdh19 ZDB-PUB-130416-20
- pdgfaa (platelet-derived growth factor alpha polypeptide a): (aplastic) WT + MO1-pdgfaa ZDB-PUB-080227-18
- pdgfra (platelet-derived growth factor receptor, alpha polypeptide): (split) pdgfra<b1059/b1059> ZDB-PUB-130726-17; (unfused from ethmoid cartilage) pdgfra<b1059/b1059> (AB) ZDB-PUB-080227-18; (split) pdgfra<b1059/b1059> ZDB-PUB-160315-9
- phf8 (PHD finger protein 8): (immature) WT + MO1-phf8 ZDB-PUB-100719-42
- pitx2 (paired-like homeodomain 2): (size) pitx2<mw709/mw709> ZDB-PUB-180306-7; (morphology) pitx2<mw709/mw709> ZDB-PUB-180306-7
- pkdccb (protein kinase domain containing, cytoplasmic b): (decreased size) WT + MO1-pkdccb ZDB-PUB-130416-20; (decreased size) WT + MO2-pkdccb ZDB-PUB-130416-20
- pknox1.1 (pbx/knotted 1 homeobox 1.1): (deformed) WT + MO2-pknox1.1 ZDB-PUB-040109-2; (decreased size) WT + MO2-pknox1.1 ZDB-PUB-040109-2
- pold1 (polymerase (DNA directed), delta 1, catalytic subunit): (decreased size) pold1<ty76/ty76> ZDB-PUB-970210-29; (decreased size) pold1<th5b/th5b> ZDB-PUB-970210-29; (decreased size) pold1<tu255e/tu255e> ZDB-PUB-970210-29; 3 more
- polr1c (RNA polymerase I and III subunit C): (hypoplastic) polr1c<hi1124Tg/hi1124Tg> ZDB-PUB-160725-1; (decreased amount) AB + MO1-polr1c ZDB-PUB-160315-7; (hypoplastic) AB + MO1-polr1c ZDB-PUB-160315-7; 5 more
- polr1d (RNA polymerase I and III subunit D): (hypoplastic) polr1d<hi2393Tg/hi2393Tg> ZDB-PUB-160725-1
- prdm16 (PR domain containing 16): (decreased size) WT + MO2-prdm16 ZDB-PUB-121120-12
- prdm1a (PR domain containing 1a, with ZNF domain): (decreased size) prdm1a<m805/m805> ZDB-PUB-121120-12; (decreased width) prdm1a<m805/m805> ZDB-PUB-240309-3
- prdm5 (PR domain containing 5): (decreased size) prdm5<hi61Tg/hi61Tg> ZDB-PUB-121120-12
- rax (retina and anterior neural fold homeobox): (decreased size) rx3<s399/s399> ZDB-PUB-080527-17
- rbm24a (RNA binding motif protein 24a): (absent) WT + MO1-rbm24a ZDB-PUB-140830-3
- rptor (regulatory associated protein of MTOR, complex 1): (decreased width) rptor<au93/au93> (AB) ZDB-PUB-240322-2; (decreased length) rptor<au93/au93> (AB) ZDB-PUB-240322-2
- s1pr2 (sphingosine-1-phosphate receptor 2): (hypoplastic) s1pr2<m93/m93> ZDB-PUB-120106-5
- ser: (decreased size) ser<tk18/tk18> ZDB-PUB-970210-29
- skib (SKI proto-oncogene b): (malformed) WT + MO1-skib ZDB-PUB-121010-38
- smad5 (SMAD family member 5): (absent) smad5<m169/m169> (AB) ZDB-PUB-970210-31; (aplastic) smad5<b1100/b1100> ZDB-PUB-111027-51
- smchd1 (structural maintenance of chromosomes flexible hinge domain containing 1): (decreased width) zf195Tg + CRISPR1-smchd1 (AB) ZDB-PUB-170110-3; (decreased width) zf195Tg + MO1-smchd1 (AB) ZDB-PUB-170110-3; (decreased width) zf195Tg + MO2-smchd1 (AB) ZDB-PUB-170110-3
- sox9a (SRY-box transcription factor 9a): (aplastic) sox9a<hi1134Tg> ZDB-PUB-050209-1
- sox9b (SRY-box transcription factor 9b): (decreased size) WT + MO2-sox9b + MO3-sox9b ZDB-PUB-050209-1
- specc1lb (sperm antigen with calponin homology and coiled-coil domains 1-like b): (morphology) zf393Tg + MO2-specc1lb ZDB-PUB-141031-3; (split) zf393Tg + MO2-specc1lb ZDB-PUB-131115-1
- spns2 (SPNS lysolipid transporter 2, sphingosine-1-phosphate): (hypoplastic) spns2<b1110/b1110> ZDB-PUB-120106-5
- taf5 (TAF5 RNA polymerase II, TATA box binding protein (TBP)-associated factor): (decreased length) taf5<stl325/stl325> ZDB-PUB-231002-109
- tasp1 (taspase, threonine aspartase, 1): (decreased length) tasp1<s4006/s4006> (EKW) ZDB-PUB-220506-23
- tcf7l1a (transcription factor 7 like 1a): (decreased size) tcf7l1a<m881/m881> (AB) ZDB-PUB-001102-1
- tfap2a (transcription factor AP-2 alpha): (cartilaginous projection mislocalised) tfap2a<ts213/ts213> (AB) ZDB-PUB-231209-3; (medial side split) tfap2a<ts213/ts213> (AB) ZDB-PUB-231209-3; (split) tfap2a<ts213/ts213> ZDB-PUB-970210-29
- tgfb2 (transforming growth factor, beta 2): (decreased length) AB + MO1-tgfb2 ZDB-PUB-111027-51; (shape) AB + MO1-tgfb2 ZDB-PUB-111027-51
- thi: (decreased size) thi<m214/m214> (AB) ZDB-PUB-970210-31
- tinagl1 (tubulointerstitial nephritis antigen-like 1): (shortened) TU + MO3-tinagl1 ZDB-PUB-160601-3; (morphology) TU + MO2-tinagl1 ZDB-PUB-160601-3
- tnfaip3 (tumor necrosis factor, alpha-induced protein 3): (shape) AB + MO1-tnfaip3 ZDB-PUB-170430-8
- tshz2 (teashirt zinc finger homeobox 2): (absent) WT + MO1-tshz2 ZDB-PUB-130416-20; (decreased size) WT + MO2-tshz2 ZDB-PUB-130416-20; (absent) WT + MO2-tshz2 ZDB-PUB-130416-20; 1 more
- uchl3 (ubiquitin carboxyl-terminal esterase L3 (ubiquitin thiolesterase)): (absent) AB + MO1-uchl3 ZDB-PUB-170430-8; (decreased distribution) AB + MO1-uchl3 ZDB-PUB-170430-8
- unm_tq235b: (decreased size) unm_tq235b<tq235b/tq235b> ZDB-PUB-970210-29
- unm_tx224: (shape) unm_tx224<tx224/tx224> ZDB-PUB-970210-30
- usp15 (ubiquitin specific peptidase 15): (shape) AB + MO1-usp15 ZDB-PUB-170430-8
- usp18 (ubiquitin specific peptidase 18): (shape) AB + MO1-usp18 ZDB-PUB-170430-8
- usp20 (ubiquitin specific peptidase 20): (shape) AB + MO1-usp20 ZDB-PUB-170430-8
- usp24 (ubiquitin specific peptidase 24): (absent) AB + MO1-usp24 ZDB-PUB-170430-8
- usp25 (ubiquitin specific peptidase 25): (absent) AB + MO1-usp25 ZDB-PUB-170430-8
- usp39 (ubiquitin specific peptidase 39): (shape) AB + MO1-usp39 ZDB-PUB-170430-8
- usp44 (ubiquitin specific peptidase 44): (shape) AB + MO1-usp44 ZDB-PUB-170430-8
- usp48 (ubiquitin specific peptidase 48): (absent) AB + MO1-usp48 ZDB-PUB-170430-8
- usp5 (ubiquitin specific peptidase 5 (isopeptidase T)): (shape) AB + MO1-usp5 ZDB-PUB-170430-8
- vcpip1 (valosin containing protein (p97)/p47 complex interacting protein 1): (absent) AB + MO1-vcpip1 ZDB-PUB-170430-8
- vgll2a (vestigial-like family member 2a): (decreased size) WT + MO2-vgll2a ZDB-PUB-110713-55
- wnt3a (wingless-type MMTV integration site family, member 3A): (aplastic) TU + MO1-wnt3a ZDB-PUB-160601-3
- wnt5b (wingless-type MMTV integration site family, member 5b): (decreased length) wnt5b<ti265/ti265> ZDB-PUB-970210-30; (decreased length) wnt5b<tc271b/tc271b> ZDB-PUB-970210-30; (decreased length) wnt5b<ta98/ta98> ZDB-PUB-970210-30; 1 more
- wnt9a (wingless-type MMTV integration site family, member 9A): (chondrocyte proliferation decreased occurrence) vu234Tg + MO1-wnt9a ZDB-PUB-121205-6; (decreased length) vu234Tg + MO1-wnt9a ZDB-PUB-121205-6; (has fewer parts of type chondrocyte) nu12Tg + MO1-wnt9a ZDB-PUB-121205-6; 6 more
- wnt9b (wingless-type MMTV integration site family, member 9B): (decreased amount) AB + MO2-wnt9b ZDB-PUB-151112-9
- zfhx4 (zinc finger homeobox 4): (spatial pattern) RW + MO2-zfhx4 ZDB-PUB-240926-3; (decreased length) AB/TL + CRISPR1-zfhx4 + CRISPR2-zfhx4 + CRISPR3-zfhx4 + CRISPR4-zfhx4 + CRISPR5-zfhx4 ZDB-PUB-241220-1; (decreased distribution) RW + MO2-zfhx4 ZDB-PUB-240926-3; 14 more
- zic2a (zic family member 2 (odd-paired homolog, Drosophila), a): (medial region absent) WT + MO3-zic2a ZDB-PUB-130610-54
